CD36
Homo sapiens, Harmonizome dataset Pathway Commons Protein-Protein Interactions

CD36 molecule (thrombospondin receptor). The protein encoded by this gene is the fourth major glycoprotein of the platelet surface and serves as a receptor for thrombospondin in platelets and various cell lines. Since thrombospondins are widely distributed proteins involved in a variety of adhesive processes, this protein may have important functions as a cell adhesion molecule. It binds to collagen, thrombospondin, anionic phospholipids and oxidized LDL. It directly mediates cytoadherence of Plasmodium falciparum parasitized erythrocytes and it binds long chain fatty acids and may function in the transport and/or as a regulator of fatty acid transport. Mutations in this gene cause platelet glycoprotein deficiency. Multiple alternatively spliced transcript variants have been found for this gene. [provided by RefSeq, Feb 2014] (NCBI Entrez Gene Database, 948)

Link: http://www.ncbi.nlm.nih.gov/gene/948
Set type: interacting protein
Association: protein-protein associations from low-throughput or high-throughput protein-protein interaction data
Measurement: association by data aggregation

Genes (130):
- CLPTM1 (CLPTM1 regulator of GABA type A receptor forward trafficking)
- SGSH (N-sulfoglucosamine sulfohydrolase)
- COL5A1 (collagen type V alpha 1 chain)
- POFUT4 (protein O-fucosyltransferase 4)
- NPC1 (NPC intracellular cholesterol transporter 1)
- COL2A1 (collagen type II alpha 1 chain)
- YES1 (YES proto-oncogene 1, Src family tyrosine kinase)
- TSPEAR (thrombospondin type laminin G domain and EAR repeats)
- SCARB2 (scavenger receptor class B member 2)
- TPBG (trophoblast glycoprotein)
- P3H1 (prolyl 3-hydroxylase 1)
- ADNP (activity dependent neuroprotector homeobox)
- NOMO1 (NODAL modulator 1)
- COL1A1 (collagen type I alpha 1 chain)
- SUMF1 (sulfatase modifying factor 1)
- P4HA1 (prolyl 4-hydroxylase subunit alpha 1)
- GUSB (glucuronidase beta)
- CHRD (chordin)
- COL4A2 (collagen type IV alpha 2 chain)
- SRC (SRC proto-oncogene, non-receptor tyrosine kinase)
- LYN (LYN proto-oncogene, Src family tyrosine kinase)
- PLOD3 (procollagen-lysine,2-oxoglutarate 5-dioxygenase 3)
- TUBB (tubulin beta class I)
- PSAP (prosaposin)
- CD276 (CD276 molecule)
- IRAK1 (interleukin 1 receptor associated kinase 1)
- APP (amyloid beta precursor protein)
- COL4A1 (collagen type IV alpha 1 chain)
- ASAH1 (N-acylsphingosine amidohydrolase 1)
- PLXNB2 (plexin B2)
- FKBP9 (FKBP prolyl isomerase 9)
- CAND1 (cullin associated and neddylation dissociated 1)
- DPP7 (dipeptidyl peptidase 7)
- A2M (alpha-2-macroglobulin)
- STT3B (STT3 oligosaccharyltransferase complex catalytic subunit B)
- VLDLR (very low density lipoprotein receptor)
- ITGA5 (integrin subunit alpha 5)
- NUP210 (nucleoporin 210)
- DNASE2 (deoxyribonuclease 2, lysosomal)
- BSG (basigin (Ok blood group))
- GBA1 (glucosylceramidase beta 1)
- M6PR (mannose-6-phosphate receptor, cation dependent)
- ITGA6 (integrin subunit alpha 6)
- CD109 (CD109 molecule)
- ADGRE5 (adhesion G protein-coupled receptor E5)
- ITGA2B (integrin subunit alpha 2b)
- ITGB3 (integrin subunit beta 3)
- SCARB1 (scavenger receptor class B member 1)
- HYOU1 (hypoxia up-regulated 1)
- CD9 (CD9 molecule)
- PIGT (phosphatidylinositol glycan anchor biosynthesis class T)
- LAMC1 (laminin subunit gamma 1)
- BTD (biotinidase)
- VPS37C (VPS37C subunit of ESCRT-I)
- APMAP (adipocyte plasma membrane associated protein)
- CRTAP (cartilage associated protein)
- PIGR (polymeric immunoglobulin receptor)
- ERO1A (endoplasmic reticulum oxidoreductase 1 alpha)
- GNS (glucosamine (N-acetyl)-6-sulfatase)
- IRAK4 (interleukin 1 receptor associated kinase 4)
- COL1A2 (collagen type I alpha 2 chain)
- GLMP (glycosylated lysosomal membrane protein)
- CTSD (cathepsin D)
- FN1 (fibronectin 1)
- FYN (FYN proto-oncogene, Src family tyrosine kinase)
- ATP1B3 (ATPase Na+/K+ transporting subunit beta 3)
- STOM (stomatin)
- SIAE (sialic acid acetylesterase)
- PLOD2 (procollagen-lysine,2-oxoglutarate 5-dioxygenase 2)
- LDLR (low density lipoprotein receptor)
- NCSTN (nicastrin)
- SOCS1 (suppressor of cytokine signaling 1)
- LAMP1 (lysosome associated membrane protein 1)
- FOLR1 (folate receptor alpha)
- SLC3A2 (solute carrier family 3 member 2)
- PCYOX1 (prenylcysteine oxidase 1)
- IRAK3 (interleukin 1 receptor associated kinase 3)
- TPP1 (tripeptidyl peptidase 1)
- LAMA5 (laminin subunit alpha 5)
- STT3A (STT3 oligosaccharyltransferase complex catalytic subunit A)
- NCEH1 (neutral cholesterol ester hydrolase 1)
- BTN2A1 (butyrophilin subfamily 2 member A1)
- MARCKS (myristoylated alanine rich protein kinase C substrate)
- GAA (alpha glucosidase)
- IGF2R (insulin like growth factor 2 receptor)
- PLOD1 (procollagen-lysine,2-oxoglutarate 5-dioxygenase 1)
- HSPA13 (heat shock protein family A (Hsp70) member 13)
- SSR1 (signal sequence receptor subunit 1)
- EYS (EGF-like photoreceptor maintenance factor)
- PIGS (phosphatidylinositol glycan anchor biosynthesis class S)
- SERPINA1 (serpin family A member 1)
- ITGA3 (integrin subunit alpha 3)
- LGALS3BP (galectin 3 binding protein)
- L1CAM (L1 cell adhesion molecule)
- TUBB4A (tubulin beta 4A class IVa)
- LNPEP (leucyl and cystinyl aminopeptidase)
- CD44 (CD44 molecule (IN blood group))
- PPT1 (palmitoyl-protein thioesterase 1)
- TFRC (transferrin receptor)
- FKBP10 (FKBP prolyl isomerase 10)
- TREML2 (triggering receptor expressed on myeloid cells like 2)
- TMX3 (thioredoxin related transmembrane protein 3)
- SUN2 (Sad1 and UNC84 domain containing 2)
- ACP2 (acid phosphatase 2, lysosomal)
- P4HTM (prolyl 4-hydroxylase, transmembrane)
- ECE1 (endothelin converting enzyme 1)
- PLA2G15 (phospholipase A2 group XV)
- ATP6AP1 (ATPase H+ transporting accessory protein 1)
- ITGAV (integrin subunit alpha V)
- TIRAP (TIR domain containing adaptor protein)
- EMC1 (ER membrane protein complex subunit 1)
- HSD11B1 (hydroxysteroid 11-beta dehydrogenase 1)
- COL6A1 (collagen type VI alpha 1 chain)
- TXNDC15 (thioredoxin domain containing 15)
- DSG1 (desmoglein 1)
- THBS1 (thrombospondin 1)
- MAN2B1 (mannosidase alpha class 2B member 1)
- PODXL2 (podocalyxin like 2)
- MATK (megakaryocyte-associated tyrosine kinase)
- LAMP2 (lysosome associated membrane protein 2)
- IRAK2 (interleukin 1 receptor associated kinase 2)
- SETD3 (SET domain containing 3, actin N3(tau)-histidine methyltransferase)
- FBN1 (fibrillin 1)
- SIGIRR (single Ig and TIR domain containing)
- CLU (clusterin)
- CLN5 (CLN5 lysosomal BMP synthase)
- ITGB1 (integrin subunit beta 1)
- HEXA (hexosaminidase subunit alpha)
- SEL1L (SEL1L adaptor subunit of SYVN1 ubiquitin ligase)
- COLGALT1 (collagen beta(1-O)galactosyltransferase 1)
